Gene list: Urticaria
Species: Homo sapiens
Database: Harmonizome dataset CTD Gene-Disease Associations
Description: Urticaria is a kind of skin rash notable for pale red, raised, itchy bumps that might also cause a burning or stinging sensation. It is often but not necessarily caused by an allergic reaction. (Experimental Factor Ontology, EFO_0005531)
Link: http://ctdbase.org/detail.go?type=disease&acc=MESH:D014581
Set type: disease
Association: gene-disease associations by manual literature curation
Measurement: association by literature curation

Genes (289):
HLA-DQB1, IL18, VCAM1, HNMT, ALOX5, ICAM1, TNF, IL1B, MPO, HLA-DRB1, GSTM1, HLA-DPB1, SELE, ALB, TGFB1, FCER1A, IL6, CYP3A4, CASP3, ABCB1, CXCL8, PTGS2, NOS2, SLC22A2, SLC22A7,
CYP2C9, CAT, IL4, ABCB11, BCL2, BAX, IL10, IFNG, RELA, HRH1, CCL2, ABCC2, PTGS1, SLC22A1, SLC22A6, PPARG, VEGFA, FOS, GSTP1, REN, CASP8, CDKN1A, NFKB1, JUN, UGT1A1,
DDIT3, CASP9, MAPK3, CCL3, HMOX1, MAPK1, SELL, EGFR, MMP2, SLC22A8, FAS, CCND1, CYP2C8, ABCC3, CYP1A2, UGT1A3, MMP9, KCNH2, TP53, TIMP1, NR1I2, AGT, SOD2, ABCC1, CYP3A5,
CFLAR, IL5, BID, COL1A1, SLC22A11, CYCS, UGT1A10, PLA2G4A, CDKN1B, MYC, SLC22A9, TIMP2, HPGD, EDN1, GSK3B, FASLG, CYP2D6, DHFR, MMP13, GADD45A, IL1A, NR3C1, UGT1A7, POMC, SLC2A1,
HSD11B2, IGF1, UGT1A8, CTNNB1, PARP1, CYP1A1, NPY, BAK1, BCL2L1, SPARC, IL2, F3, CCNB1, AKT1, UGT1A6, CASP6, ACTA2, CD44, CYP2E1, PPARA, CXCL1, KNG1, CYP2C19, NPPB, GCLC,
SERPINE1, NOS3, CDK2, ABCC4, XIAP, INSIG1, DUSP1, NQO1, TNFSF10, CALCA, S100A9, GSTT1, SLC22A3, CASP2, NFE2L2, EGF, UGT2B7, TIMP3, S100A8, PCNA, G6PD, GCLM, STAT1, BIRC5, XDH,
NPPA, STAT3, IL12B, MAPK14, NFKBIA, GAST, COL3A1, CYP1B1, CREB1, GPX3, PECAM1, FASN, CCL5, HSPA1A, RB1, TNFRSF1A, FDFT1, NUPR1, TJP1, NR0B2, GNAI2, APP, SPP1, CYP2B6, HIF1A,
NR1I3, H2AX, PLAT, EGR1, IGF1R, AKR1C3, SLC22A5, MAPK8, FGF2, APAF1, BBC3, THBS1, MCL1, TGFA, IL13, CKM, HSPA5, ADIPOQ, DNASE1, GPX1, CEBPA, CCND3, ABCG2, UGT1A9, COL18A1,
EIF2AK3, HSPB1, DCXR, HDC, POR, RHOB, CXCL10, MAOA, F2R, TAGLN, KCNK2, NGFR, CXCL2, TBX21, C1S, CCNA2, E2F1, IL12A, AKR1C2, MMP1, ASIC3, GDF15, CES2, SAT1, INHBE,
CAV1, HBEGF, TLR4, COL2A1, ACAN, GUSB, ATF3, CLU, SFTPB, DBT, HRAS, SLC22A4, AKR1C1, TNFRSF10B, SERPINB2, GFAP, ODC1, CHUK, STAR, TCF3, CCNG1, CEACAM1, CREM, CYP3A7, MT1A,
GNG4, PLIN2, FOXO1, DNMT1, IRS1, IGFBP3, ABCA1, LEP, LDLR, PPP1R15A, FAAH, UGT2B17, MAP4K4, POU2F1, ME1, CLCN3, EIF4EBP1, AR, CBR1, EIF1AX, LTA, STAT5B, COL4A2, FMO1, CRP,
HMGB1, CASP7, NGF, PRL, MKI67, SLC16A1, GNAS, PGD, HSPA8, EIF2A, CCN2, CTSL, HMGCR, ANP32A
